Disease: Psoriasis vulgaris
Species: Homo sapiens
Database: DisGeNET, all sources
UMLS: C0263361
Class: Disease or Syndrome

Score 0.1 to 0.3 (30):
- TNFAIP3 (TNF alpha induced protein 3)
- HLA-B (major histocompatibility complex, class I, B)
- TNIP1 (TNFAIP3 interacting protein 1)
- TRAF3IP2 (TRAF3 interacting protein 2)
- ERAP1 (endoplasmic reticulum aminopeptidase 1)
- IL13 (interleukin 13)
- CAMK2G (calcium/calmodulin dependent protein kinase II gamma)
- ETS1 (ETS proto-oncogene 1, transcription factor)
- HLA-C (major histocompatibility complex, class I, C)
- NOS2 (nitric oxide synthase 2)
- RDX (radixin)
- STAT2 (signal transducer and activator of transcription 2)
- TNF (tumor necrosis factor)
- TYK2 (tyrosine kinase 2)
- UBE2L3 (ubiquitin conjugating enzyme E2 L3)
- PLCL2 (phospholipase C like 2)
- CDKAL1 (CDKAL1 threonylcarbamoyladenosine tRNA methylthiotransferase)
- RNF114 (ring finger protein 114)
- ZMIZ1 (zinc finger MIZ-type containing 1)
- QTRT1 (queuine tRNA-ribosyltransferase catalytic subunit 1)
- KCNH7 (potassium voltage-gated channel subfamily H member 7)
- STX1B (syntaxin 1B)
- RMI2 (RecQ mediated genome instability 2)
- RDUR (RIG-I dependent antiviral response regulator RNA)
- REL-DT (REL divergent transcript)
- TRAF3IP2-AS1 (TRAF3IP2 antisense RNA 1)
- BHLHE40-AS1 (BHLHE40 antisense RNA 1)
- MUC22 (mucin 22)
- TH2LCRR (T helper type 2 locus control region associated RNA)
- LINC02571 (long independently transcribed non-coding RNA 2571)

Score below 0.1, mostly text-mined (225):
IL12B, IL36RN, HLA-DRB1, CDSN, HLA-A, HLA-DQA1, IL17A, CARD14, FLG, RBM45, ELOVL6, IL23R, MICA, CTLA4, GEM, IL6, CXCL8, IVL, KIR2DS1, KIR3DL1, NFE2L2, VDR, CCRL2, EIF2AK1, IL37,
FOXP3, IL23A, CCHCR1, APOE, CD14, CCR5, CRP, DEFB1, DEFB4A, GABPA, GJB2, HLA-DPB1, HLA-DQB1, HSPA5, IFNG, IL1RN, IL10, MGST2, NFKB1, PRL, CCL2, TAP1, TRBV20OR9-2, TGFB1, TNFSF10,
TNFSF15, HPGDS, IL22, SLURP1, NOD2, CARD11, SYVN1, LCE3D, DEFB4B, AHR, ANGPT1, ANGPT2, KLK3, BAX, CCND1, BCL2, BDNF, DST, CALCA, CAMP, CASP3, CASP5, CAT, CAV1, RUNX3,
CD1C, CD19, CD34, CDKN2A, CDKN2D, CHI3L1, CHRNA5, CHRNB3, CCR4, CCR6, CCR7, EDN1, EGF, F2RL1, F9, FCGR3B, FGFR3, FLNB, CXCR3, GRN, GSS, HLA-DOA, HLA-DRB3, HMOX1, FOXA2,
IFN1@, CCN1, IL1B, IL2RA, IL3RA, IL7, IL9, IL15, CXCL10, ISG20, ITGAX, ITGB2, KIR2DS5, KIR3DL2, KRT17, AFF3, RPSA, LCN2, LGALS3, LGALS9, LTA, MIF, MME, MMP9, MTHFR,
NOTCH1, NOTCH2, NOTCH4, SERPINB8, PLAG1, PLXNB1, POLR2C, PPARG, MAPK1, PROS1, PSAP, PSMD7, PLAAT4, REL, REG1A, RORC, ROS1, S100A7, CCL5, CXCL12, SELENOP, SRSF1, SLC2A1, SLC6A4, TCF19,
TLR2, TLR4, TRAF6, CDR3, SPARCL1, USO1, TP63, AKR1C3, TNFRSF25, RIPK1, ADAM23, NR1I2, CHRNA6, ARHGEF2, PTTG1, TMPRSS11D, ROCK2, NPEPPS, TSHZ1, RABEPK, LANCL1, NXF1, PSORS4, CCL27, EBNA1BP2,
LILRA3, PSIP1, NLRP1, SEC14L2, PTPN22, ATP2C1, CARD10, PSAT1, CRNN, CD207, IL21R, TAS2R13, PIPOX, SLC52A1, PRO2268, BTNL2, KIR2DL5A, COG6, TRIB3, PSORS6, PSORS5, ERAP2, LYNX1, MMEL1, SLC12A8,
IL33, IL17F, NLRP3, ZNF816, TCHHL1, SLCO6A1, BTLA, IFNLR1, CLEC4C, PSORS1C2, ARMH1, GSTK1, SUMO4, MIR143, MIR200A, MIR210, MIR31, SLURP2, KIR2DL5B, CCR2, PSORS1C3, LYNX1-SLURP2, LINC02605, H3P13, H3P28
